# Brd4 (bromodomain containing 4) (part 1 of 5)

Organism: Mus musculus
Source: TFLink, small- and large-scale evidence

Targets (16773):
Anapc15, Cops9, Mien1, Kcnk13, Cdx4, Neurl1b, Ebf2, Atg2b, Riox1, Epn3, Taf7l2, Ankdd1b, Rnaseh2b, Sp1, Srl, Mthfd2, Tmc3, Rnf128, Lgals1, Aqp9, Iigp1, Nop58, Nars2, Zfp12, Gm9958,
Map4k3, Pakap, Npdc1, Tpm3, Kif18b, Lhx9, Vgf, Atp4b, Fam117a, Samd13, Pcna, Fam133b, Or5ac25, Gstp2, Epb41l4b, Sfn, Clhc1, Bora, Ccr1, Cyp4f16, Mrpl57, Lrpprc, Dnajc13, Tpm1, Ssr4,
Itsn1, Ss18l2, Ppp1ca, Pltp, Flnc, Zfp668, Glb1l, Bace2, Cntrob, Cdhr5, Fcrla, Smarca4, Zfp87, Slc25a11, Ap1g2, Ly6h, Erbb3, Cep350, Adra2c, Lhfpl6, Ttc9, Cited1, B3gnt9, Cracd, Lin54,
Bfar, F13b, Rtn4r, Poc1b, Pfdn5, Oas1d, Ring1, Clec4a3, Gmeb2, Uap1l1, Gabra3, Mmp11, Oaf, Bmp5, Trav13d-4, Spmap2, Zfp1007, Pax6, Slc1a4, Zdhhc15, Wfs1, Mlec, Tgfa, Rab5b, Sae1,
Zfp583, Rnf145, Esx1, Gpn3, Sirt3, Rap2b, Wdr62, Serpinh1, Ksr2, Hira, Camkk1, Kcnq5, Eef1akmt1, Gbe1, Prr18, Hp, Slc19a2, Fars2, Nnmt, Fastkd5, Gdap1, Cd63, Prps1, Ces3a, Traj39,
Trdmt1, Adora2a, Iyd, Robo3, Unc5b, Surf1, Sesn2, Mpnd, Pierce2, Vapb, Sdf2, Mgp, Samd10, Xpo1, Fbxl16, Elovl2, Rpl3, Prpf19, Bicd1, Nxt2, Gpat3, Slc22a28, Mtnd4l, Rhoh, Cox14,
Naa16, Adgrl4, Prmt3, Hmmr, Psat1, Myo18b, Ly6g6f, Poldip2, Tyrobp, Cmya5, Fam151a, Plekho2, Rbm3, Foxd1, Plaat1, Mtfp1, Zfp101, Snn, Pex16, Ahrr, Serpinb9g, Tmem9, Slc35g3, Ube2k, Adam3,
Slc16a8, Zfp970, Or51r1, Mt1, Smchd1, Cux1, Foxred1, Stra8, Arsg, Kif14, Fyttd1, Rngtt, Rps6ka4, Dyrk2, Cdc34, Cers1, Prelid3b, Hoxd9, Ppp2r5b, Psmd13, Alg3, Dpp3, Snrpa, Trbj2-3, Scyl3,
Ggnbp1, Trpm5, Tle2, Mpg, Emg1, Slc27a3, Rab32, Fggy, Tasl2, Pitpnc1, Yipf1, Mks1, Tomm20l, Snx3, Gsx1, Paip2b, Mrpl45, Evpl, Sh3bgrl3, Spopl, Eed, Mrgbp, Nr2f2, Arpc2, Rdh5,
Stx2, Erh, Vill, Hspa14, Focad, Emsy, Gulp1, Ccdc180, Coa3, Zhx1, Sycp1, Fam98b, Gripap1, Nsmce4a, Gtf2h5, Lrrn3, Prpf8, Bod1, Odc1, Birc7, Klhdc4, Ttyh3, Tmem145, Dok5, Asgr1,
Lrrcc1, Cfap20dc, Tmtc1, Ifitm3, Psma4, Dnajc16, Cyp4a12a, Pak2, Hace1, Ms4a6b, Ccl4, Lrrn1, Gimap7, Nlgn1, Ccdc83, Cntf, Stab2, Pigm, Ptprs, Safb2, Nasp, Iglj3, Tmem185b, Gm21411, Thsd4,
Kat2a, Map3k15, Rgs8, Tmem154, Egr3, Zcchc13, Lrrc75a, Dcp2, Bad, Lbx2, Nsd1, Wdr44, Htr3a, Prrg4, Ppp1r3d, Rhobtb1, Hpca, Lynx1, Hddc3, Zfp710, Cd207, Rasl10a, Edn1, Fam240a, Eml3,
Fkbp2, Meox1, Pkd1, Bloc1s1, Nradd, Cnga3, Ptch2, Mtx3, Rsl1d1, Rbmx, Dtx3, Gata2, Reck, Ctsk, Sema3g, Jph3, Mlana, Pot1a, Lekr1, Setbp1, Nfu1, Borcs5, Tmsb4x, Lrrc3b, Mthfd1,
Cxcr6, Tesk2, AY761185, Coa8, Ube2m, B3galnt2, Vps52, Psip1, Ppcdc, Prkrip1, Stoml2, Sphkap, Pard6g, Ercc6l2, Zfp287, Entr1, Gnb1, Fuca1, Nlrp14, Zwilch, Kcnj12, Pmaip1, Setmar, Zfp932, Sumf1,
C1qtnf1, Wscd2, Chka, Psd4, Stk38l, Irf8, Nubpl, Ildr2, Hoatz, Rnf121, Avl9, Hp1bp3, Tnfrsf1b, Gm9821, Ece1, G0s2, Urm1, Zfp65, Ffar4, Zfp715, Acat3, Ppan, Frat2, Prkaa2, Aox4,
Adss2, Xpo5, Usp30, Ctla2b, Spin1, Zranb2, Mtus1, Syn1, Os9, Oip5, Gm21958, L3mbtl3, Gh, Scaf11, Scpep1, Gm20403, Mlph, Arpc3, Ly6i, Slc8a3, Faxc, Vps8, Tmem203, Upf3a, Sdf4,
Cmtr1, Larp1, Rpl7l1, Hfm1, Gm17349, Mroh5, Mbtps1, Arhgap4, P2ry12, Prps1l3, Krit1, Bcap29, Gnptg, Slc6a20b, Itfg2, Rbm22, Ftl1-ps1, Gm43517, Neil2, Nudt16, Manbal, Lgals9, Lage3, Ddx39a, C130050O18Rik,
Abcb10, Il10rb, Tgtp2, Ddx51, Ctsd, Nckap1l, Xk, Lemd2, Clptm1, Tmsb10, Hax1, Kif5b, Acvr2a, Traf5, Aox2, Gfpt1, C1qbp, Tnf, Ly6a, Stfa1, Cyp2c68, Cenpl, Actg1, Dnajc8, Art5,
Hsh2d, Scarb2, Pcmtd1, Ssbp3, Fkbpl, Gdf6, Tdp1, Dhx57, Rab1a, Cilk1, Zc3h12b, Apmap, Recql4, Rpl3l, Zfp746, Bin1, Zbtb6, Nkiras2, Gas2l2, Il22ra1, Rps14, Src, Gdpd3, Gata4, Gpsm2,
C2cd2l, Zfhx4, Sh3yl1, Taf5, Lamp3, L2hgdh, Slco1a8, Gng10, Sgtb, Ca4, Afap1l1, Efcab11, Rhbdd1, Sypl1, Ppp1r12b, Akip1, Pnrc1, Ttbk1, Suox, Limd2, Cnot11, Slc22a21, Cpd, Rsrc1, Tex52,
Chrna2, Pgs1, Syt12, Ercc6l, Ifnar1, F9, Rell2, Pdap1, Cacna1s, Spata31d1d, Lias, Atxn1l, Brca2, Pard6b, Gtf2h3, Trbv19, Efhc1, Ugt2b35, Ccdc80, Spon1, Insig2, Gabre, Fkbp1a, Tnfsf12, Ndufs5,
Eeig1, Lamc2, Zbtb49, Sdc3, Prr12, Rmdn2, Trappc12, Dhx33, Gabarapl1, Irgc, Olfml1, Jup, Akr1c12, Nos1, Arrdc4, Carns1, Dnah8, Or13a19, Lrfn4, 4930535I16Rik, Ank, C130032M10Rik, Prss23, Ankib1, Arsk,
Ly6g6c, Cimap1d, Aip, Or5p81, Slc2a3, Cyp2a22, Trabd2b, Fam171a2, Eapp, Rbbp4, Zfp64, Inpp5a, Cd93, Oprd1, Fancd2, Nup210l, Pde11a, Vpreb3, Poglut2, Pdgfrb, Nr1d1, Etfa, Slc26a4, Sdk1, Ercc5,
Fam185a, Aspm, Cd74, Bcl2l12, Pacsin2, Cd99l2, Kiz, Mcf2l, Virma, Ccdc30, BB014433, Isg20l2, Lzts1, Stambpl1, Ern1, Zfp977, Hars1, Lcat, Henmt1, Phyhip, Itpr2, Ust, Ctnnd2, Grep1, Cacna2d2,
Tmprss5, Siglecg, Sem1, Calr4, Prrt3, Radil, Cstf2, Cd151, Nck1, Dscc1, Clcf1, Otulin, B430305J03Rik, Dipk1b, Nop16, Hs3st2, Arrb2, Gas6, Clec4e, Cldn13, H2-T22, Tpcn1, Triml2, Eef1a2, Drd5,
Fez1, Omg, Panx2, Taar2, Aoc1l1, Fbxo34, Bnipl, Laptm4b, Erfe, Ago2, Nbas, Tspan32, Amdhd2, Nat8f2, Tmem200a, Amdhd1, Prpsap1, Atf2, Msto1, Gm2174, Ube2n, Opa3, Plekhg6, Chchd7, Slc30a1,
Ighg3, Wdfy2, Pms2, Ccdc88c, Rcan1, Ldb1, Unc5cl, H2az1, Lpl, Timp2, Gsk3b, Nfatc2, Acot7, Akr1a1, Hmgb1, Tfb1m, Pxt1, Or8k40, Mtdh, Tsfm, Pigt, Rpl30, Akirin1, Trappc13, Usp50,
Cntnap2, Stk36, B3gat3, Vps18, Or1o4, Hspb8, Fkbp7, Gramd1a, Slc43a1, Slc25a47, Ggact, Whr1, Zgpat, B3glct, Eps8l2, Cd69, Lrrc56, Rnf31, Gria4, Hspe1, BC025920, Trim32, Castor2, Mbd6, Enoph1,
Entpd3, Etf1, Katnb1, Calm3, Csnk1e, Ndst1, Naxe, Ctss, Foxr2, Tmc4, Drp2, Hsdl2, Inca1, Btbd8, Fbxo9, Lhx2, Rars1, Cep135, Spata31d1b, Ik, Mrto4, Prss12, Sestd1, Tmem183a, Psmg4,
Sugp1, Noc2l, Ntmt1, Pcdhgc5, Glb1l2, Orai1, Alox5, Cd2ap, Zscan10, Tmem74, Nynrin, Ak4, Npb, Pef1, Dnajc18, Ranbp2, Urad, Mysm1, Gm15446, Mmab, Cwc27, Zc3h7a, Hsd17b2, Triap1, Hs2st1,
Mageb3, Plcd3, BC024139, Ppp2r5c, Mast4, P4ha3, Ahcy, Tsc1, Fscn3, Taco1, Fyb2, Spz1, Plcl1, Eps15l1, Ppp2r1b, Rufy4, Nptx2, Marveld2, Akt1, Zfp68, Dll3, Osbp2, Lrrc78, Qrich1, Gm7008,
Scaf8, Fundc2, Creb3l4, Cox8a, Klhl21, Trf, Abhd13, Acbd4, Slc44a1, Mcts1, Pabpc1, Atoh7, Fbh1, Cblb, Lrrc10b, Gm10160, Lbp, Mocs2, Tusc3, Bspry, Herpud1, Arf2, Plod1, Usp6nl, Gm12185,
Acin1, Klri2, Clmp, Tmem209, Igf2bp1, Mageh1, Rps15, Stk33, Igsf3, Scd4, Zfp956, Wfikkn1, Ackr2, Map3k4, Dohh, Ndufs6, Hoxa11, Nf1, Pkp4, Hycc2, Polr2e, Slc6a16, Zbtb40, Sh3tc1, Myh7b,
Pigl, AA474408, Cnp, Dhrs3, Timm17b, Ggh, Sult2a7, Yipf3, Slc7a6, Uap1, Lgals7, Zxdc, Gpr162, Siral2, H2-T24, Gtf2a1, Cracr2b, Or1m1, Dppa3, Taf1b, Bcas2, Tmem138, Rnf26, Gpank1, Picalm,
Ifitm6, Pola2, Mkrn1, Map3k7, Lgals3, Zfpl1, Cilp2, Ppfia3, Inhbe, Ang2, Abcb5, 2700049A03Rik, Tlr2, Yipf6, Csk, Crhr1, Nab1, Mgat4e, Fabp12, Socs1, Larp7, Arhgap22, Mms19, Bbs12, Crtc1,
Brd3, Tmem100, Prrt1b, Gm12830, Pdcl3, Rdh13, Msantd3, Pkia, Tdrd7, Phf10, Tmem184c, Gramd4, Msmb, Aadac, Dlx1, Rpl23, Tm7sf2, Nup210, Csf3r, Mtpn, Ripk1, Agmat, Fyb1, Tmem121, Hr,
Rps11, Ntrk3, Plppr2, Zfp568, Pla2g4f, Mfap4, Rnf225, Snapc3, Hebp2, Slamf9, Impa1, Zfp786, Serpina3m, Ccl27a, Wdr26, Rnase6, Chchd2, Scn8a, Trit1, Gsg1l2, Apip, Gal, Ubxn4, Slc11a1, Atp6v1g1,
Fads1, Smim19, Elk4, Zfp729b, Cklf, Eif4enif1, Gm11096, Amotl2, Pus7l, Sars2, Foxp2, Rfwd3, Tmbim4, Rasgrp3, Gm10642, Phykpl, Rgn, Grm6, Stx17, Tpd52, Mmp8, A630001G21Rik, Ythdf2, Tjp1, Slc9a6,
Apol7e, Ssrp1, Dus3l, Tox3, Lat, Rps6ka1, Unc80, Prss57, Cc2d1b, Spata4, Rpl14, Itm2c, Cd101, Col4a3, Socs6, Lrrc24, Madd, Slmap, Podxl2, Vma22, Adam7, Zfand2a, Lipc, Fcgrt, Plcb1,
Ddx42, B4galt4, Emc6, Spryd7, Gzmm, Prorsd1, Abca3, Atp1b1, Ednra, Oplah, Spesp1, Gtf2h2, Dnajc4, Icam1, Slc4a9, D330020A13Rik, Gsx2, Rnf25, Zfp267, Lama1, Abl1, Ighv1-67, 4933427D06Rik, Asph, Pgp,
Lyset, Tacc2, Lamtor3, Chd5, Tmem143, Cnih3, Kcnh1, Nr4a2, Vcam1, Abcg5, Hoxc6, Itprid2, Mrpl14, Pvr, Fermt2, Dnmt3b, Pgap3, Gadd45a, Wdr76, Magi1, Mast2, Pdia6, Ngdn, Pabpc4l, Dpm3,
Pard3, Fut2, Zfp534, Mocs1, Kcnc3, Lrrk1, Myo18a, Ska2, Dpp10, Traj34, Lmnb2, Tra2a, Crtap, Mogat2, Prim1, Plxna4, Zfr2, Drc2, Wdr18, Exd1, Eif3b, Adap2, Nek5, Foxo1, Ropn1,
Naa25, Or6c2b, Clec4a2, Ankle1, Bach2, Uck1, Kif6, Tanc1, Pkig, Chga, Cflar, Snrnp70, Slx4, Ankra2, Gprin1, Rtn4ip1, Coa5, Pithd1, Cish, Ipcef1, Taf9, Gm43552, Map2k6, Ermardl1, Pced1b,
Cldn34a, Cacna1g, Xntrpc, Mpp3, Maskbp3, Insyn2a, Cryl1, Trim3, Pgam5, Ecm2, Mrpl12, Pate2, Tspan3, Rbbp6, Zbtb44, Scarb1, Cfap210, Or10c1, Hdhd5, Fcer2a, Ctxn1, Fcrl5, Cct7, Mrpl16, Celf5,
Fdps, Ces2a, Igkv12-89, Rnf103, Syndig1l, Iars1, Pcif1, H2ac8, Zbtb42, Fhl4, Kcnk1, Ank3, Bex1, Zfp592, Tns2, Tut1, Sema6b, Rnf26rt, Asb3, Erich2, Trappc4, Mroh1, Brwd3, Spock2, Tlx2,
Chp2, Naa80, Zfp874a, Rp1, Defb46, Slc1a1, Npas1, Pabpc5, Prg4, Ankrd22, Def6, Rp2, Zfp180, Arhgap15, Ccdc71l, Tbc1d20, Kif1c, Cplx2, Hsd17b11, Ppif, Tzmp1, Kdm3b, Themis3, Crebrf, Msl1,
Pvalb, Pappa, Mdga2, Pdzrn3, Cbln1, Gga2, H2bc21, Egf, Atp6v1g2, Fam107b, Pias2, Dnajc1, Dhtkd1, Abca13, Ighv1-53, Micu3, Slc75a1, Sult1e1, Atp10a, Slc44a3, Zfp629, Kif12, Nup54, Sfr1, Fuom,
Ints1, Ciz1, Samd12, Lypla1, Ptprcap, Rwdd3, Sag, Rpp21, Timm8a1, Gabrg1, Rpl9-ps1, Prr23a1, Nxf2, Mcm6, Ppp6c, Pskh1, Mprip, Fn1, Esam, Golph3, Gmpr, Stau2, Mapre1, Kalrn, Dlk1,
Nop9, Abcc10, Tmem150a, Wnt4, Sapcd2, Rabgap1l, Srpk3, Zdhhc23, Mrpl55, Arl2bp, Pimreg, Lef1, Mcm3, Dnase1l1, Fv1, Ldb3, Cfl2, Tubd1, Fam229a, Col9a2, Cpeb2, Cycs, Rnf113a1, Arhgef15, Musk,
Farp1, Abca8b, Mef2d, Usp31, Parp16, Tfdp2, Ddx11, Dym, Defb29, Apoc3, Prok2, Dock1, Alg14, Kcna1, AU015836, Rictor, Wnt2, Bicral, Sec61a2, Med13, Pth1r, Serpina6, Cbfb, Pi4k2a, Fam174c,
Timmdc1, Irx4, Lrrc47, Ppp1r9a, Mlh3, Ube2z, Adamts1, Eln, Zfp995, Aldh9a1, Alkbh5, Pif1, Rpgrip1l, Dennd4a, Tmem129, Vsir, Laptm4a, Eef1akmt3, Polr2a, Ift81, Arid2, Txn1, Necab2, Gmpr2, Tescl,
Gcsh, Zgrf1, Gm9949, Gpr183, Vegfb, Gpr27, Ccng2, Dchs1, Cela1, Atp2a2, Nudt6, Mbip, Gpr12, Shmt2, Sgce, Cfap221, Mmd, H2-T3, Phka1, Yap1, Psme3, Frrs1, Ccdc116, Igkv4-70, Sbno1,
Thoc3, Trim30a, Sema5b, Chrd, Rhcg, Shox2, Prss21, Il4ra, Cops7b, Cog6, Gm20547, Map2k3, Noxo1, Tfec, Hnrnph1, Ccnq, Cdc20, Apln, Pdlim5, Cdh22, Pdzk1, Sult1c2, Creb1, Socs4, 1700128F08Rik,
Mafa, Pusl1, Cmas, Fbxo10, Zfp119b, Ttc17, Thumpd1, Bag2, Col14a1, Pkm, Ltb4r2, Batf3, Ighj2, H2bc4, Samd9l, Znhit3, Hps3, Gdi2, Myef2, Adcy6, Tln1, Ipo11, Dock9, Osr2, Cpeb4,
Slc30a7, Dalrd3, Gas1, Psma8, Tmem217b, Nefl, Skint8, Ephb3, Il4, Ggt7, Gm14401, Krt9, Kcnk4, Apom, Gm10382, Zfp286, Npc2, Madcam1, Gm29427, Grtp1, En1, Chic2, Foxc2, Pafah1b1, Duoxa1,
Nab2, Slc8b1, Ppt1, Eif4g3, Gstt3, Hoxb9, Atp8a2, 4930553M12Rik, 4933402J07Rik, Rbm4, Grcc10, Snx9, Ccdc43, Slamf1, Or1o3, Agbl1, Tbc1d16, Ap4b1, Ppp3r1, Inpp5e, Pla2r1, Mettl8, Dnah7c, Ttc23, Zfp688,
1700010I14Rik, Grhl3, Rbm5, Sqor, Fosl1, Poglut3, Rbm17, Rbp2, Traj18, Ercc4, Fbxo5, Dld, Sdhaf3, H2ax, Zbtb33, Ctnna2, Mcur1, Ripor2, Igkv4-58, Hyal2, Vmn1r71, Smpdl3b, Lamtor4, Patl2, Kndc1,
Napepld, Cimap1b, Scml4, Nkain1, Ece2, Rnase2a, Secisbp2l, Fut4, Ppp2r2b, Gpr161, Defb15, Aig1, Unc45b, Fyn, Neurl1a, Trmt10c, Hic1, Dnaaf2, Lca5l, Gpr15lg, Rnf112, Sp4, Smg8, Tspan10, Uqcrfs1,
Zfp607a, Exosc5, Kif21a, Cltb, Cebpa, Orc4, Abhd14b, Tnfrsf25, Il24, Ap1s3, Kcnn2, Perm1, Klk13, Pus3, Des, Ech1, Ddx55, Glt8d1, Zfp575, Kiaa0100, Phf7, Itgb4, Isoc2a, Ephx2, Htra1,
Gm28230, Hacl2, Ndufb11, Pknox1, Rps10, C1qb, Nudt5, Smarca5, Septin5, Pdcl, Pcdh10, Rangap1, Rab3b, Hes2, Mrm1, Phactr4, Ylpm1, Paqr6, Psmd3, Chrm1, Rap1gds1, Ltbp4, Pdpn, Scn3b, Nat3,
Sat1, C1qtnf5, Gcc2, Nap1l5, Tnfsf13b, Zfp362, Unc79, Ampd2, Gpd1l, Col5a3, Pum1, Shisal2b, Capns1, Slc18a2, Coil, Ccp110, Tsacc, Rab43, Lck, Pecr, Nub1, Surf4, Aldh18a1, Ufc1, Gemin5,
Vax2, Plce1, Vps53, Hcrtr1, Eif2s3x, Tmem132d, Grm3, Dusp8, Atic, Zfp516, Sf3a3, Hnrnpf, Rnf166, Slc39a2, Slc15a2, Slc25a5, Cyp4f13, Atxn7l1, Serp1, Glra2, Syce3, Kbtbd11, Sack1h, Gm525, St3gal5,
Rasal2, Gm28308, Hs6st3, Wnt16, Farsb, Or5d44, Rnf40, Larp1b, Mcub, Mbnl1, Srsf9, Clcn6, Ca14, Mak, Tmigd3, Efcc1, Zfp644, Gm14326, Tmem128, Slc37a1, Mmel1, Lbh, Kazald1, Nr2f6, Kcnh7,
Unk, Chsy1, Lacc1, A2m, Abcg3, Insrr, Brd7, Mrps22, Psmb5, Ywhae, Rtca, Stap2, Bbs10, Eif4e3, Rab11fip4, Mthfs, Fgf10, Mrpl4, C6, Spryd3, Cops6, Pde6d, Ktn1, Zfp523, Serpina5,
Cercam, Dnajb9, Rpp30, Rnf34, Ube2j2, Pon2, Klk10, Tspan1, 1810010H24Rik, Cul3, Lfng, Slc16a6, Pcdhb1, Sgk2, Wdr74, Il7r, Il18rap, Rpl13, Pwwp3a, Stk3, F830016B08Rik, Sorbs2, Sbf1, Fancb, Sinhcaf,
Angptl7, Adck2, Fbxo45, Zfp667, Ccr9, Sox15, Hoxb6, Ifna15, Dnajc24, Dnah6, Otud4, Zkscan1, Usp48, Rps27, Mansc1, Lmtk3, Acot5, Papolb, Pigg, 1700001J03Rik, Snhg11, Pak5, Acvr1, Acat2, Knstrn,
Misp, Fgf2, 2010315B03Rik, Sox4, Fibp, Mef2a, Entpd2, Leng8, Grhpr, Fpgt, Stk32b, Synpo2, Ston1, Gm21985, Hmg20a, Zbtb17, Prpf38b, Skint10, Cul4a, Il31, Stradb, Mmp23, Pacrg, Ccdc78, Fam124b,
Ajuba, Katnal1, Jakmip2, Slc35c1, Commd9, Tbp, Zfp689, Klhl41, P2rx6, Mrps5, Slc27a1, Dedd2, Rab14, Nkapd1, Gad1, Ccdc166, Serpine3, Nol9, Areg, Ehf, Mr1, Tlcd5, Nt5c2, Slc7a15, Zeb1,
Rps6ka3, Setx, Pla2g7, Lactb, Pou4f3, Nlgn2, Ap2a1, Clec16a, Vstm2b, Dbt, Igsf9b, Prrc1, Ppp4r4, Milr1, Shcbp1l, Dnai3, Klhdc9, Borcs7, Vwde, Phlda1, Myo9a, Xylt2, Apon, 3425401B19Rik, Eif3j2,
Xkr6, Anp32e, Bod1l, Wdr93, Col6a1, Btbd9, Zfp598, Ngf, Tssc4, Thyn1, Pm20d2, Atp9a, Ccdc92b, Tmem156, Kdm4c, Lrpap1, Apoc2, Mybph, Fut9, Cpped1, Rsph9, Slc22a15, Zbtb38, Artn, Prss32,
Adcy4, Zfp1005, Scn1b, Pkp2, Rpl35a, Ak2, Cdnf, Smc4, Apbb1, Mrpl37, Trps1, Osbpl7, Abi1, Fxyd7, Mdp1, Etl4, Ccl24, Flrt2, Elf2, 4933407L21Rik, Gpr171, Stag3, Zfp513, Trp53bp1, Nkrf,
Abr, Lrriq1, Prkcq, Tctn3, Acbd3, Gabrg3, Naa10, Sh3kbp1, Errfi1, Luzp1, Rps26, G6pdx, Rwdd1, Mtfr2, Cldn15, Ephx3, Zp2, Hes5, Osbpl6, Slc22a17, Abtb2, Gatd1, Tmem151a, Bcl9, Washc1,
Tigd3, Gm14418, Tmem184b, H2-M3, Osbpl3, Usp21, Gatd3a, Gsr, Trim37, Pnpo, Got1l1, Crp, Tpd52l1, Lnpep, Nbeal2, Smg7, Slc29a2, Exph5, Usp34, Ces1c, Samd15, Ndufs8, Wfdc17, Ddx56, Abhd17c,
Card9, Zbtb16, Ms4a4d, Atg4d, Bace1, Ckap2, Stk32c, Phf5a, Lilra5, Acly, Xpnpep3, Rcl1, Ift43, Ptprj, Tspyl5, Lpcat2, Hmcn1, Hmgn1, Chid1, Vmp1, Tlr9, Rspry1, Ftmt, Slc26a10, Inppl1,
Snap47, Or13p10, Tcf4, Cacng1, Osmr, Ccdc88b, Arhgap40, Abhd17a, Me2, Rhbdl2, Acsbg2, Nrbf2, Gem, Msrb3, Morc1, Gamt, Cnot8, Cimip4, B3galt5, Smyd1, Or2v2, Chuk, Eri2, Acsm4, Slc26a6,
Naca, Akap9, Rhoq, Vmn2r65, Bcas1, Cbln3, Mrs2, Ranbp3l, Vcpkmt, Fam169b, Dnal1, Adat3, Lmln, Nhlrc1, C1qtnf9, Dync1li1, Kcnh5, Zbtb7c, Tbca, Mad1l1, Akr1b10, Abhd5, Sptbn4, Rad17, Art4,
Elp6, Plpp6, Fh1, Hcn2, Or5t16, Sp5, Mthfsl, Dynlrb2, Rfk, Ubr1, Lcmt2, Clip3, Pdzd2, Chst10, Uhmk1, Arhgef4, Hspa4, Rundc3b, Tinagl1, Zfp655, Tiprl, Lime1, Nek6, Sftpb, Prxl2c,
Kif7, Hscb, B230217C12Rik, Mab21l4, Unkl, Vmn1r30, Clstn1, Sh3bgrl2, Galnt6, Epb41l4a, Lmntd2, Bak1, Odf2l, Pan2, Nkap, Cmtm7, Arhgef16, Blvrb, Nme6, Pyroxd2, Gmip, Bsn, Gjc1, 4930455H04Rik, Fcrlb,
Fan1, Paqr9, Gng5, Ncoa2, Serpina16, Cacna1b, Xrn1, Slc16a9, Col5a1, Zfp871, Setd6, Ddr1, Brat1, Ube2l6, Slc35a3, Dennd10, Rbm48, Rnf181, F5, Hemgn, Vdac2, Atf7ip2, Cd2, Bcr, Zfp747,
Ube2i, Scarf1, Nabp1, Homer3, Spop, Glg1, Rbbp5, Sec61a1, Wdr35, Tbrg1, Man2c1, Zfp85, Nudt18, Gpr149, Slc29a1, Thrsp, Fbxo47, Svip, Rps19, Rexo1, Ppp2r2c, Aff1, Ppil6, Zfp40, Mpp2,
Nr2e1, Gm10722, Ddx31, Traj48, Omd, Cabp5, Coq2, Rpl37a, Naa38, Oaz3, Rad9b, Fam184a, Nsun4, BC035947, Sertad4, Hhatl, Jade2, Fzd4, Prrc2c, Tbx1, Tex15, Inpp5b, Irs2, Rbm44, Sox9,
Rarb, Ehmt1, Fastkd3, Tbc1d30, Agfg1, Exoc6, Lrrfip1, Farp2, Gpx3, Ube2f, Cln5, Slc12a7, 2310033P09Rik, Cnr1, Susd2, Sec61b, Fam117b, Pnmt, Btc, Hmces, Snap25, Npm3, Aifm2, Aqp11, Taf4b,
Mbnl3, Selenoi, Tkt, Ripply2, Rgs6, Samtor, Figla, Zfp808, Upk3bl, Oasl2, Ncoa5, Lipe, Tacc1, Atf1, Gstm4, Ppp1r16b, Aacs, E2f3, Pdia4, Kpna1, Gpr174, Fgb, Col6a5, Fam237b, Aym1,
Tmem247, Krtap4-27, Sh3gl2, Meis3, Papola, Rsph10b, Rtl8c, Nelfcd, Galr3, Dhx16, Decr1, Pomc, Lmtk2, Cr2, Slc2a12, Mex3c, Xpc, Cep57, Matk, Adcy1, Gipc2, Rd3, Nr2f1, Tbl2, Btbd1,
Nit1, Rcor1, Lrit3, Zfp263, C2cd5, Chrnb1, Iba57, Clpb, Trim66, Topors, Flnb, Ergic2, Zfp827, Bco1, Runx2, Uqcc4, Nrdc, Pcdh9, Slfn3, Siah2, Galnt10, Klra7, Itln1, Purb, Ltbr,
Gid8, Kirrel1, Trpm4, Snx7, Serpina1e, Tfip11, Stx16, Mrpl17, Sh3tc2, Thada, Kdm5a, Or6y1, Kctd9, Vps26a, Jph2, Cst3, Hcar1, Klk11, Zfp266, Adamts13, Gm42674, Drosha, Cpsf6, Kash5, Fbxl9,
Krtap1-5, Hoxa3, Pnpla2, B3galt1, Sulf1, Mpc1, Sfta2, Arhgap19, Cdkn2aip, Hdgf, Snx10, Gm8281, Ei24, Clec9a, Chmp6, Dcaf15, B4galt3, Large2, Pacc1, Ap3b2, Aph1a, Igfbp7, Ube2u, Ddit4l, Stac2,
Foxe1, Tbc1d22a, Lrig3, Ppfia1, Lyrm9, Mc2r, Zscan29, Grb7, Atp6v0b, Mipep, Ankrd12, B9d2, Zfp423, Gm10190, Ppm1k, Ccdc163, Braf, Zfp472, Aunip, Rapgef3, Fam181a, Ppp1r10, Hdac11, Nr3c2, Nek2,
Plac8, Slc45a1, Dnmbp, Chpt1, Myo1d, Atg9b, Atp8b2, Ppp1r7, Ppm1a, Adrb1, Uqcc6, Cnn2, Anxa11, Rnf183, Slc4a7, Gucd1, Syt14, Cypt12, Spata25, Olfml3, C5ar1, Dnajc9, Prrt2, Fabp1, Trpm3,
Scoc, Fbxo11, Col6a2, Gm826, Fam187a, D630045J12Rik, Cisd2, Esrp2, Jcad, Ovca2, P2rx3, Crygd, Pygo1, Eef2kmt, Sh3bp1, Fbxo17, Spef2, Zfand2b, Gipr, Crip2, Siva1, Ube2q1, Uxt, Mif4gd, Acnat1,
Atp10d, Ace, Zfp365, Fam13c, Hmgn2, Glipr1, Nipa2, Ifi207, Rhof, Grin3b, Mthfr, Ptcd3, Sult6b2, Fndc3a, Arid4b, Zbtb41, Atpaf2, Stra6, Tent5b, Yipf4, Rasa2, Tma16, Nlrp4a, Sft2d1, Serhl,
Tead2, Mdh2, Smpd3, Fbxw11, Cd300ld3, Cd68, Tmem196, Cpne5, Pnp, Tmed4, 1700020L13Rik, Usp51, Cpne7, Rbbp8, Fam151b, Azin1, Wdhd1, Lrrc45, Arl6, Insl6, Gm20671, Tnfrsf21, Riok3, Grap2, Bclaf1,
Adad2, Ryr2, Tom1l2, Tektl1, Tmem176b, Dlx4, P2ry4, Commd5, Drc1, Hspa13, Abi3, Mogs, Socs2, Dennd6a, Akr1b1, Fkbp5, Rhpn2, Fev, Rassf3, Med1, Pgap6, Prom1, S100a5, Clec18a, Hspa1a,
Fam72a, Aars2, Psmc6, Zfp740, Rab23, Rbfox3, C1galt1c1, Slc10a3, Wnk4, Dennd1c, Efl1, Hspb3, Rpl39l, Chrm3, Zcwpw1, Igf2bp3, Fzd10, Hibch, Snrnp48, Ppargc1b, Cabin1, Zfp507, Lmod3, Cela2a, Gpr37l1,
Gm9955, Gpx4, Pdf, Cdh11, Aar2, Cipc, Phlpp1, Mrps35, Slc19a1, Nrep, Gm20479, Rnpc3, Gm3727, Ubp1, Celf2, Apbb1ip, Alox12, Catsperd, Layn, Cdk2ap2, Cmtr2, Thnsl2, Ankef1, Marchf6, Cmpk1,
Adck1, Kbtbd12, Magoh, Gldn, Bud13, Bloc1s4, Nkx1-2, Igdcc3, Thtpa, Mc5r, Ifi44, Hyal3, Il13ra1, Fam110c, Spmip8, Krt80, Rnf187, Ice1, Atp5mj, Ddx10, Grwd1, Chpf2, Pip5k1c, P2ry1, Cdk6,
Vmn1r237, Erich1, Speer2, Nrtn, Slc1a7, Brpf1, Nme2, Cog3, Psmg1, Agmo, Ttc7b, Vldlr, B3gnt5, Il22, Cry1, Tmem47, H1f5, Rint1, Fgf15, Rac3, Catsper2, Bcl6b, Nudt22, Serpinb10, Slc35a5,
Parp9, Rpl17, Cdyl2, Tafa5, Renbp, Cfap45, Acap1, Sde2, Nrg2, Clcn2, Anapc2, Wdfy1, Dcbld1, Mfng, Tmem182, Exosc7, Sh2d2a, Tmem131, Ctsz, Gtf3c2, Rad51d, Card11, Mfap5, Hivep3, Gm10267,
Slc17a1, Eno1, Rbx1, Letmd1, Lcp2, Tsc22d3, Ctxn2, Pank3, Tnip2, Lin7c, Reep4, Fcmr, Ptpn7, Slc22a16, Cyp2s1, Exog, Rarres2, Exoc1, Nox4, Pawr, Lipa, Prdm4, Mia2, Atp1b2, Slc22a12,
Cnih1, Rgs3, Zfp764, Trpc6, Rb1cc1, Rnf150, Dlgap3, Tmem19, Rbm15, Topaz1, Mapk3, Gm11437, Hif1a, Ighmbp2, Irf3, Acsbg1, H2ac4, Cysltr1, Robo1, Relb, Chek2, Slamf6, Actr5, Msgn1, Shc1,
Ldhb, Trbv20, Gm10974, Ms4a3, Catsperg2, Fcgr4, Sesn3, Anxa6, Ccnl2, Galnt2, Cdkn2b, Zfp738, Ferry3, Tcta, Tmem38b, Or13c7b, Snx13, Aasdhppt, Adprm, H1f2, Hspbap1, Gm3667, 4933408J17Rik, Sema3b, Tmigd1,
Slc35d2, Plk3, Abhd4, Zc3h12a, Pibf1, Entrep1, Syne2, 9530068E07Rik, Polg, Atad1, Tmf1, Agxt, Thg1l, Rhoj, Prss46, Rsl24d1, Utp6, Slc6a20a, Tmem91, Gpr156, Lrp1, Ccdc157, Tdrd1, Zfp260, Tmem51,
Dapk2, Cox4i1, Sass6, Gbp4, Plrg1, Sebox, Dennd4b, Vgll2, Vps45, Eaf1, Nxph3, Tcp11l1, Faap24, Eef1akmt4, Sec62, Fam217a, Cyp2j6, Zfp81, Txnl1, Batf2, Klhl17, Ntaq1, Slc5a9, Bbip1, Jun,
Tshz1, Slc39a10, Mkrn3, Vps41, Polr2k, Hsd17b7, Micu1, Yjefn3, Ttn, Nceh1, Ttll4, Fosl2, Gucy1a1, Paics, Dock7, Gm10720, Ltb, Sox5, Tmem253, Tle5, Dlg3, Nol6, Pld5, Wwox, Rfx7,
Ctsh, Ccer1, Cachd1, Fam161b, Ano4, Tceanc, Ap1s2, Slc33a2, Tmem106b, Avpr1a, Got1, Haao, Iglon5, C1s1, Nxn, Rgs11, Rela, Cox8b, Adgrg7, Galnt15, Ankrd13b, Srsf11, Krtap27-1, Gtf2h4, Poc1a,
Itpr1, Sqstm1, Birc6, Mfhas1, Ly6c1, Gzmc, Slc5a3, Lrif1, Nod2, Slc23a3, Vsig8, 2410002F23Rik, Bcam, Kif18a, Ppm1n, Wdr24, Aco1, Tmprss2, Mia, Hdhd2, Blm, Rbms3, Mtf1, Nudcd1, Pcdh15,
Irx3, Tesc, Acod1, Rex1bd, Zfyve16, Ralgps2, Lbr, F7, Lpar1, Stxbp1, Rabggta, Carinh, Zmat3, Rad50, Adam23, Ran, Hspa12b, Ccr6, Hsp90ab1, Atrx, Spred2, Scgb2b3, Grik2, Hspbp1, Esyt2,
Rsu1, Trbj2-4, Tfe3, Nup62cl, Rtp3, Klc3, P2ry10, Rbp7, Anp32b, Atp5mf, Cops5, Rps4x, Foxn1, 1700056E22Rik, Lsr, Acsm5, Rab11fip5, Or9a7, Alg8, Gbp2, Smoc2, Lhfpl5, Faap20, Txndc2, Pon1,
Sgpp2, Srr, Bsg, Cmc1, Actr6, Cdhr1, Drg2, Ddx43, Hmox1, Dis3l, Tnfrsf9, Btrc, Pdia2, Serpina10, Mterf1a, Pcsk6, Mfsd6l, St6gal2, Tenm2, Adora2b, Zfp553, D1Pas1, Acp5, Garre1, Lig4,
4930438A08Rik, Tm6sf1, Mcmbp, Cfhr4, Tsen2, Ptgis, Mpzl2, Armc7, Pdk1, Dmac2, Igkj2, Ypel2, Tyr, Jph1, Saa3, Serinc1, Matn2, Gramd1b, Zswim1, Lcp1, Myo19, Anapc4, Srpra, Nphp1, Gopc,
Fbxo46, Tomm6, Coxfa4l2, Cd5l, Cwc25, Inpp5f, Tmtc2, Tsen15, Lrp5, Gm10840, Entpd8, Tuba8, Racgap1, Gm20518, Jade1, Tbc1d19, Emc9, Adhfe1, Prkca, Prex1, Zc3hav1, Wdr43, H2aj, Rdh16, Pced1a,
Zdhhc17, Ighv8-9, Rhoa, Smyd3, Tmem45b, Mat2a, Defb43, Camp, Atp5mc2, Dse, Tex30, Tubb2b, Ifngr2, Srrm4, Bach1, Otub2, Wnt3a, Gm26920, Aars1, Mapkbp1, Deup1, Gfer, Nme9, Tmem200b, Tafa3,
Nexn, Cdkal1, Rdh9, Gna11, Cdca7l, Nkiras1, Pggt1b, Clcn7, Akap13, Manba, Uroc1, Atn1, Traj50, Syde2, Fam171a1, Ibtk, Creb5, Atp13a1, Tnfrsf26, Anln, Isoc1, Ceacam19, Fam110a, Zfp708, Fig4,
Abcc5, Cdt1, Ltbp2, Crybg1, Gm14180, Etnk2, Cant1, Rassf9, Rad51c, Lsm2, Pes1, Ganab, Arl4a, Parl, Mrps6, Ralbp1, Tgfbr3l, Hoxc13, Atrip, Ppib, Dnlz, 1700129C05Rik, Acad10, Foxp4, Chrna4,
Axin2, Crybg2, Cyp2ab1, Denr, Nrn1, Cln8, Mtss2, Agk, Ppargc1a, Nudt8, Slc31a2, Tent4a, Mtmr7, Zfyve1, Eci2, Plagl2, Cemip2, Prl2c3, Gm10549, Med7, Morc2a, Pald1, Parp4, Prkaca, Atp5po,
Tmem63b, Cdca2, Usp38, Ptx3, Ube2d3, Mfap3, Prdm11, Aif1, Procr, Slc7a10, Abcg1, Lrrc32, Ly6c2, Efcab3, Lrrfip2, Rnft1, Slc25a32, Mttp, Bckdk, Gbp8, Mtrf1l, Cox7b, L3mbtl1, Tmub2, Utp25,
Rnf168, Tinf2, Tyro3, Arhgef6, Mmd2, A230052G05Rik, Traj26, Adat1, Gm5431, 4930518I15Rik, Or4f57, Fbxw4, Ddias, Alg9, Tnip3, Snrpg, Orc3, Naf1, Msantd4, Ptpdc1, Pkd2, Zfyve28, Cdhr4, Evi2a, Trappc6a,
Rmdn1, Abhd17b, Lhfpl3, Dnajc21, Htr3b, Kcns3, Ipo7, Oit3, Fbxo21, Frk, Tmem229a, Atg10, Marchf3, Atp8a1, Zfp275, Cxcl16, Cfap69, Gm11541, Zfp747l1, Pex6, Ramac, Zfp866, Hoxa6, Wdr4, Cfdp1,
Ighv1-12, Rab7b, Pld4, Gabrb1, Chchd3, Magee1, Prelp, Alkbh2, Kti12, Terf2ip, Blzf1, Gm10295, Pnma8b, Zfp820, Foxb2, Abhd12b, Ly6g6e, Mmut, Ccl3, Vps25, Cfap61, Naip5, Gemin8, Trappc14, Usp54,
Nfxl1, Peli2, Rbm42, Atp6v0a2, Fbn2, Lrrc46, Il12rb1, Pitpnm3, Zfp251, Rnase10, Mtfr1, Adam22, Gjb6, Dnajc2, 4930503B20Rik, Akr1c13, Spc25, Camk2d, Vegfc, Dazap2, Zdhhc12, Zbtb34, Trim30d, Exoc3l4, Asb1,
Pak1ip1, Far1, Grid1, Gpc4, Sidt2, Ube2a, Slc38a4, 4930447C04Rik, Rtl6, Nudcd2, Cnot12, Igfbp1, H60b, Smox, Srsf7, Efcab7, Lca5, Skp1, Pik3r4, Spag7, Kcnab1, Cog7, Gm4861, Zfp658, Mpv17l,
Golgb1, Traj12, Glul, Mxd3, Resf1, Atxn7l3, Ly6g5b, Mppe1, Adgrb2, Cacng8, Nyap2, Ptgr3, Tom1l1, Slc24a4, Prss16, Aagab, Cemip, Emilin2, Ckmt1, Txlna, Klk1b4, Card10, Snurf, Tent2, Pirb,
Bmp2k, Hpf1, Tpk1, Wdr33, Oxct2b, Arhgap30, Kntc1, Fam168b, Gabbr1, Acsl4, Nptx1, H3c1, Phf20, Otulinl, Avpi1, Itgb3bp, Liph, Maff, Bambi, Gm4779, Sdk2, Slc60a2c, Cic, Tra2b, Las1l,
Ermard, Clk4, Ip6k3, Ostc, Tspan14, Cxcl14, Rnf170, Eva1c, Gdi1, Col4a4, Cpsf7, Syf2, Drc5, Eml1, Mgat1, Slc4a3, A130057D12Rik, Rplp1, Cdk2, Scly, Nlrx1, Dnttip1, Maco1, Abce1, Phf21b,
Jmjd7, Hsd11b2, Six6, Ckap2l, Cox6a1, Ttf2, Cd22, Man2b2, Ccdc126, Lmbrd1, Ift38, Med8, Cfap299, Papln, Zfp691, Oas1f, Inka2, Lrwd1, Ino80, Rap1a, Pla2g12a, Trnp1, Tcaf1, Hcar2, Bmi1,
Vmn2r52, Oasl1, Cyp2d26, Med12l, Fabp2, Pepd, Hrg, Sgsm1, Erbb2, R3hdm4, Vmn1r9, Klrb1c, Wipf1, G6pc3, Rnf39, Lta, Cmpk2, Eomes, Colec10, Sugp2, U2surp, Lyl1, Def8, Gcfc2, Samhd1,
Ghdc, Cacna1e, AY074887, Gpa33, Ccrl2, Vash1, Hoxa2, Rps27l, Anapc10, Inhba, Ythdc1, Ak3, Celsr1, Akap5, Mief1, Slc35f4, Tmsb15l, Prodh, Gnai1, Snip1, Tmem150b, Lactb2, Pls1, Brd8, Ces1g,
Wdr37, Vps35, Pcdh19, Oxsr1, Polk, Brip1, Coq10a, Kirrel3, Nsg2, Tmem131l, 2510039O18Rik, Ppm1d, Chn2, Pdzk1ip1, Sac3d1, Nfasc, Plvap, Mrpl38, Slc25a31, Tbcb, Rnf224, 4930442H23Rik, Mpv17, Pecam1, Cxcl17,
Pold1, Hhipl1, Nelfe, Adam18, Cbs, Armc3, Adam28, Krt15, Kctd11, Klhl36, Defb6, Smagp, Mgst3, Ier5l, H13, Cyb5b, Rmi2, Ccdc117, Sf3b6, Fam169a, Mboat7, Trbv14, Dhh, Med28, Mcoln3,
Ptprb, Igf2bp2, Grk3, Mgat4b, Cnot4, Cdc42bpa, Gpat2, Oas3, Frmd8, Emb, Rgs12, Prr3, Cyp4f39, Pogz, Nemp2, Yme1l1, Cln6, Slc7a5, Abcd2, Ddx46, Peli1, Penk, Zfp7, Wipf2, Rxylt1,
Shcbp1, Arhgap11a, Dgkh, Cenpb, Rassf5, Krt18, Hint1, Orc6, Hoxd12, Parp10, Slain2, Nkx2-1, Kcng1, Khdrbs1, Lpp, Cyp2c67, Col5a2, Disc1, Gpr31, Mapk6, Rpl7a, Mup21, Dhrs7b, Gpr137c, Gm28044,
Rogdi, Thbd, Iars2, Unc5c, S100b, Bola3, Glb1, Patz1, Dcp1b, Gm14322, Shroom2, Snx32, Polr3e, Abi2, Arl5b, Ugt1a8, Timcc, Spata31d1e, Ripor3, Lyst, Tbc1d2b, Pnn, Ndfip1, A330017A19Rik, En2,
Trip12, Psmd6, Tubb2a, Abca17, Dop1a, Jak3, Rfx1, Pdzd8, Hbb-bs, Mc3r, Tspan33, Ptcd1, Lctl, Spring1, Utp18, Eif2a, Cacng2, Trbv23, Uspl1, Prdx4, Acbd5, Spata7, Sergef, Nrf1, Rbm46,
Psmb6, Gpr179, Ralgds, Smoc1, 4930444P10Rik, Ppp1r18, Pomgnt1, BC029722, Cdv3, Cfap70, Rpl27a, Spata31, Trbv16, Cgnl1, Csf1r, Slc1a2, Brd8dc, Phka2, Hgsnat, Cntnap5a, Nudt7, Gapt, Gm28041, 1700029H14Rik, Blnk,
Zfp933, Thsd1, Adgre4, Rbbp8nl, Pqbp1, Fkbp10, Rxfp3, Skic8, Tmcc1, Ndn, Slc35g2, Galr1, Cep19, Zmpste24, Psd3, Cul4b, Wnt9b, Tnfsf9, Scamp1, Calcrl, Hsf5, Pax3, Ndufa1, Zfp646, Sumo3
